CRTC3
Homo sapiens, miEAA, NPInter mature

microRNAs (28):
- hsa-miR-1206
- hsa-miR-1271-5p
- hsa-miR-1323
- hsa-miR-1324
- hsa-miR-146a-3p
- hsa-miR-19a-3p
- hsa-miR-221-3p
- hsa-miR-29a-3p
- hsa-miR-29b-2-5p
- hsa-miR-29c-3p
- hsa-miR-302b-3p
- hsa-miR-302d-3p
- hsa-miR-3065-3p
- hsa-miR-3129-5p
- hsa-miR-3166
- hsa-miR-3168
- hsa-miR-342-3p
- hsa-miR-494-3p
- hsa-miR-499a-3p
- hsa-miR-514a-3p
- hsa-miR-514b-3p
- hsa-miR-548o-3p
- hsa-miR-573
- hsa-miR-578
- hsa-miR-671-3p
- hsa-miR-758-3p
- hsa-miR-96-3p
- hsa-miR-98-5p
